FCH domain
Homo sapiens, Harmonizome dataset InterPro Predicted Protein Domain Annotations

Link: https://www.ebi.ac.uk/interpro/entry/IPR001060
Set type: protein domain
Association: protein-protein domain associations by sequence similarity to domain signatures
Measurement: association by computational motif search

Genes (23):
- ARHGAP4 (Rho GTPase activating protein 4)
- ARHGAP45 (Rho GTPase activating protein 45)
- FCHO1 (FCH and mu domain containing endocytic adaptor 1)
- FCHO2 (FCH and mu domain containing endocytic adaptor 2)
- FCHSD1 (FCH and double SH3 domains 1)
- FCHSD2 (FCH and double SH3 domains 2)
- FER (FER tyrosine kinase)
- FES (FES proto-oncogene, tyrosine kinase)
- FNBP1 (formin binding protein 1)
- FNBP1L (formin binding protein 1 like)
- GAS7 (growth arrest specific 7)
- NOSTRIN (nitric oxide synthase trafficking)
- PACSIN1 (protein kinase C and casein kinase substrate in neurons 1)
- PACSIN2 (protein kinase C and casein kinase substrate in neurons 2)
- PACSIN3 (protein kinase C and casein kinase substrate in neurons 3)
- PSTPIP1 (proline-serine-threonine phosphatase interacting protein 1)
- PSTPIP2 (proline-serine-threonine phosphatase interacting protein 2)
- SRGAP1 (SLIT-ROBO Rho GTPase activating protein 1)
- SRGAP2 (SLIT-ROBO Rho GTPase activating protein 2)
- SRGAP2B (SLIT-ROBO Rho GTPase activating protein 2B)
- SRGAP2C (SLIT-ROBO Rho GTPase activating protein 2C)
- SRGAP3 (SLIT-ROBO Rho GTPase activating protein 3)
- TRIP10 (thyroid hormone receptor interactor 10)
